Organism: Rattus norvegicus
Source: Alliance of Genome Resources disease annotations
Evidence codes: IEA electronic annotation

Associated genes (1):
- Fam20a (FAM20A, golgi associated secretory pathway pseudokinase): implicated via orthology, IEA based on FAM20A (Hsa)

Disease: amelogenesis imperfecta type 1G
An amelogenesis imperfecta that has material basis in homozygous or compound heterozygous mutation in the FAM20A gene on chromosome 17q24.
Identifier: DOID:0110066
Synonyms: absent enamel, nephrocalcinosis and apparently normal calcium metabolism; AI1G; AIGFS; amelogenesis imperfecta and gingival fibromatosis syndrome; amelogenesis imperfecta, hypoplastic, with nephrocalcinosis; amelogenesis imperfecta-nephrocalcinosis
Parent terms: is a autosomal recessive disease; is a nephrocalcinosis; is a amelogenesis imperfecta
